Organism: Homo sapiens
Source: Harmonizome dataset Reactome Pathways 2024
Set type: pathway
Association: protein-pathway associations from curated pathways
Measurement: association by literature curation

Genes (19):
- AGXT (alanine--glyoxylate aminotransferase)
- AGXT2 (alanine--glyoxylate aminotransferase 2)
- ALDH4A1 (aldehyde dehydrogenase 4 family member A1)
- AMT (aminomethyltransferase)
- DAO (D-amino acid oxidase)
- DDO (D-aspartate oxidase)
- DLD (dihydrolipoamide dehydrogenase)
- DLST (dihydrolipoamide S-succinyltransferase)
- GCSH (glycine cleavage system protein H)
- GLDC (glycine decarboxylase)
- GNMT (glycine N-methyltransferase)
- GOT2 (glutamic-oxaloacetic transaminase 2)
- GRHPR (glyoxylate and hydroxypyruvate reductase)
- HAO1 (hydroxyacid oxidase 1)
- HOGA1 (4-hydroxy-2-oxoglutarate aldolase 1)
- KGD4 (alpha-ketoglutarate dehydrogenase subunit 4)
- OGDH (oxoglutarate dehydrogenase)
- PRODH2 (proline dehydrogenase 2)
- PXMP2 (peroxisomal membrane protein 2)

Gene list: Glyoxylate metabolism and glycine degradation
Link: https://reactome.org/PathwayBrowser/#/R-HSA-389661
